# Hereditary hyperuricemia

Organism: Homo sapiens
Source: Enrichr library Rare Diseases GeneRIF Gene Lists
Set type: genes associated with a disease
Resource: https://www.ncbi.nlm.nih.gov/gene/about-generif

Genes (19):
ADORA2A ALDOB APP DRD5 HPRT1 HTR1A MIR181A1 MUC1 NKPD1 PDE10A PRPS1 PRTFDC1 PSEN1 RAPGEF3 RAPGEF4 SLC22A12 SLC2A9 TH UMOD
